Relations of Homo sapiens MARVELD1 in MSigDB transcription factor motif sets, through Pathway Commons

MARVELD1 has its expression controlled by CEBPB; ETV4.